positive regulation of protein deacetylation
Sus scrofa, Gene Ontology annotations

Any process that increases the rate, frequency, or extent of protein deacetylation, the removal of an acetyl group from a protein amino acid. An acetyl group is CH3CO-, derived from acetic [ethanoic] acid.

Identifier: GO:0090312
Synonyms: positive regulation of protein amino acid deacetylation
Parent terms: is a positive regulation of protein modification process; is a regulation of protein deacetylation
Regulates: positively regulates protein deacetylation
Aspect: biological process
Evidence codes: ISS sequence or structural similarity

Genes annotated directly (1):
- NNMT (nicotinamide N-methyltransferase): involved in, ISS
